Organism: Homo sapiens
Source: Enrichr library DisGeNET
Set type: genes associated with a disease
Resource: https://www.disgenet.org

Genes (9):
MUM1, TP53, BCL6, NRAS, RAPH1, SDC1, MYC, ACSBG1, RTEL1

Gene set: Post-transplant lymphoproliferative disorder, polymorphic
